# coreceptor activity

Organism: Macaca mulatta
Source: Gene Ontology annotations
Aspect: molecular function
Evidence codes: IBA biological aspect of ancestor; IEA electronic annotation; ISS sequence or structural similarity

Combining with an extracellular or intracellular messenger, and in cooperation with a nearby primary receptor, initiating a change in cell activity.

Genes annotated directly (5):
- RAMP1 (receptor activity modifying protein 1): enables, IEA; IBA
- RAMP2 (receptor activity modifying protein 2): enables, IEA; IBA; ISS
- RAMP3 (receptor activity modifying protein 3): enables, IEA; IBA
- RGMA (repulsive guidance molecule BMP co-receptor a): enables, IEA; IBA
- RGMB (repulsive guidance molecule BMP co-receptor b): enables, IBA

Genes annotated directly: enables, IEA (39):
GPR15, IL18RAP, LIFR, TGFBR3, LRP4, OSMR, LBP, CSPG4, RECK, CD4, IL17RC, ITGB6, CXCR6, ITGAV, ITGB8, ACKR3, ITGB3, IL1RAP, B7, TMIGD2, ROR1, IL6ST, ENG, FCRL5, CRIPTO,
CD80, FCRL1, LRP5, IL12RB1, ACVR2A, CDON, LRP6, GHSR, CD19, KDR, ROR2, CD8B, ERBB2, ITGB1

Genes annotated directly: enables, IBA; IEA (6):
- NGFR (nerve growth factor receptor)
- HJV (hemojuvelin BMP co-receptor)
- IL2RB (interleukin 2 receptor subunit beta)
- IL12RB2 (interleukin 12 receptor subunit beta 2)
- IL2RG (interleukin 2 receptor subunit gamma)
- CSF2RB (colony stimulating factor 2 receptor subunit beta)

Identifier: GO:0015026
Parent terms: is a signaling receptor activity
